# glucosylceramide catabolic process

Organism: Caenorhabditis elegans
Source: Gene Ontology annotations
Aspect: biological process
Evidence codes: IBA biological aspect of ancestor; IEA electronic annotation

The chemical reactions and pathways resulting in the breakdown of glucosylceramides, any compound formed by the replacement of the glycosidic hydroxyl group of a cyclic form of glucose by a ceramide group.

Genes annotated directly (2):
- hpo-13 (Non-lysosomal glucosylceramidase): involved in, IEA
- R08F11.1 (Glycosyl-hydrolase family 116 catalytic region domain-containing protein;Non-lysosomal glucosylceramidase): involved in, IEA

Genes annotated directly: involved in, IBA; IEA (4):
- gba-1 (Putative glucosylceramidase 1)
- gba-2 (Putative glucosylceramidase 2)
- gba-3 (Putative glucosylceramidase 3)
- gba-4 (Putative glucosylceramidase 4)

Identifier: GO:0006680
Synonyms: glucosylceramide breakdown; glucosylceramide catabolism; glucosylceramide degradation
Parent terms: is a glucosylceramide metabolic process; is a glycosylceramide catabolic process
